# 172889-27-9 BOSS

Organism: Homo sapiens
Source: Enrichr library DSigDB
Set type: genes related to a drug: targets, kinase assay hits, perturbation signatures and literature links
Resource: http://tanlab.ucdenver.edu/DSigDB/DSigDBv1.0/

Genes (84):
ABCA1, ACKR5, ACP1, ADCY8, AGT, ATP8A2, AURKB, BDNF-AS, CASP3, CASP9, CAV3, CBFA2T2, CCN2, CDH2, COX8C, CSK, CYBB, CYP1A2, CYP2C19, CYSLTR2, DDR2, DECR1, EDN1, EGF, EGFR,
EPAS1, EPHB2, ERBB2, EREG, ESR1, F2RL3, F9, FN1, GJA1, GRIN2B, HIF1A, ICAM1, IGFBP1, IL1B, IL2, IL6, IRF6, ISYNA1, JAK2, KDR, KRT10, MAP3K1, MAPK3, MDM2, MDM4,
MERTK, MMP14, MMP2, MMP9, NLRP3, OPTN, PGP, PI3, POLD4, POTEF, PPARG, PRDX2, PRRT2, PTK2, PTK2B, PXDN, RAC1, REEP5, RHO, RNASEH2A, RNY4, ROCK1, SGSM3, SLC25A20, SLC7A1,
SLK, SMAD2, SRC, SSTR4, STAT3, TDP1, TLR4, VEGFA, VEGFC
